Organism: Schizosaccharomyces pombe
Source: PomBase single-locus phenotype annotations

Genes whose perturbation gives this phenotype (2):
- uvi15 (tail anchored plasma membrane protein Uvi15): uvi15-promoter-1187--1238 (partial_nucleotide_deletion, Not assayed or wild type, transcript expression level) PMID:10954610
- sty1 (mitogen-activated protein kinase Sty1): sty1delta (deletion, transcript expression level) PMID:10954610

Phenotype: decreased RNA stability during cellular response to UV
A cell phenotype in which RNA stability is decreased during a cellular response to ultraviolet light. RNA molecules are more likely to degrade over a given time period than in wild type. Total RNA or a specific RNA, such as the mRNA transcribed from a gene of interest, may be affected.
Identifier: FYPO:0003039
Synonyms: decreased RNA stability during cellular response to ultraviolet light; decreased RNA stability during cellular response to UV during vegetative growth; reduced RNA stability during cellular response to UV
Parent terms: is a vegetative cell phenotype; is a abnormal RNA stability
